Organism: Homo sapiens
Source: Rat Genome Database disease ontology annotations
Evidence codes: IAGP association of genotype and phenotype

Genes annotated directly (1):
- NSUN3 (NOP2/Sun RNA methyltransferase 3): IAGP from ClinVar; IAGP from OMIM; IAGP from ClinVar PMID:25741868; 2 more

Disease: combined oxidative phosphorylation deficiency 48
A combined oxidative phosphorylation deficiency that has material basis in homozygous or compound heterozygous mutation in the NSUN3 gene on chromosome 3q11.2.
Identifier: DOID:0112112
Synonyms: COXPD48; NSUN3-RELATED CONDITION
Parent terms: is a autosomal recessive disease; is a combined oxidative phosphorylation deficiency
